Organism: Canis lupus familiaris
Source: Gene Ontology annotations
Aspect: biological process
Evidence codes: IBA biological aspect of ancestor; IEA electronic annotation

Genes annotated directly (3):
- HMGCL (3-hydroxy-3-methylglutaryl-CoA lyase): involved in, IBA; IEA
- HMGCLL1 (3-hydroxy-3-methylglutaryl-CoA lyase like 1): involved in, IBA; IEA
- HMGCS2 (3-hydroxy-3-methylglutaryl-CoA synthase 2): involved in, IEA

GO term: ketone body biosynthetic process
The chemical reactions and pathways resulting in the formation of ketone bodies, any one of the three substances: acetoacetate, D-3-hydroxybutyrate (beta-hydroxybutyrate) or acetone. Biosynthesis involves the formation of hydroxymethylglutaryl-CoA, which is cleaved to acetate and acetyl-CoA.
Identifier: GO:0046951
Synonyms: ketogenesis; ketone body anabolism; ketone body biosynthesis; ketone body formation; ketone body synthesis
Parent terms: is a small molecule biosynthetic process; is a fatty acid derivative biosynthetic process
